# GOBP_WNT_PROTEIN_SECRETION

Organism: Homo sapiens
Source: MSigDB 2026.2.Hs, GO biological process

Wnt protein secretion

Members (6):
- PORCN (porcupine O-acyltransferase)
- WLS (Wnt ligand secretion mediator)
- OPRM1 (opioid receptor mu 1)
- PTPN23 (protein tyrosine phosphatase non-receptor type 23)
- TMEM181 (transmembrane protein 181)
- VPS35 (VPS35 retromer complex component)

Exact source: GO:0061355
